Organism: Homo sapiens
Source: Harmonizome dataset Pathway Commons Protein-Protein Interactions
Set type: interacting protein
Association: protein-protein associations from low-throughput or high-throughput protein-protein interaction data
Measurement: association by data aggregation

Genes (14):
- BGN (biglycan)
- DAG1 (dystroglycan 1)
- DTNA (dystrobrevin alpha)
- FN1 (fibronectin 1)
- FSTL1 (follistatin like 1)
- ITGB1BP2 (integrin subunit beta 1 binding protein 2)
- NRF1 (nuclear respiratory factor 1)
- SGCB (sarcoglycan beta)
- SGCD (sarcoglycan delta)
- SGCE (sarcoglycan epsilon)
- SGCG (sarcoglycan gamma)
- SGTA (small glutamine rich tetratricopeptide repeat co-chaperone alpha)
- SSPN (sarcospan)
- TAF1 (TATA-box binding protein associated factor 1)

Gene set: SGCA
sarcoglycan, alpha (50kDa dystrophin-associated glycoprotein). This gene encodes a component of the dystrophin-glycoprotein complex (DGC), which is critical to the stability of muscle fiber membranes and to the linking of the actin cytoskeleton to the extracellular matrix. Its expression is thought to be restricted to striated muscle. Mutations in this gene result in type 2D autosomal recessive limb-girdle muscular dystrophy. Multiple transcript variants encoding different isoforms have been found for this gene. [provided by RefSeq, Oct 2008] (NCBI Entrez Gene Database, 6442)
Link: http://www.ncbi.nlm.nih.gov/gene/6442
